Disease: Cervical Disc Degenerative Disorder
Species: Homo sapiens
Database: DisGeNET, all sources
UMLS: C0410606
Class: Disease or Syndrome

Score 0.1 to 0.3 (15):
ACAN, COL2A1, COL10A1, CRK, MMP1, MMP3, MMP13, NGF, NGFR, TIMP1, BECN1, ADAMTS4, POSTN, ADAMTS5, MAP1LC3A

Score below 0.1, mostly text-mined (1):
COL11A1
